Mianserin hydrochloride
Homo sapiens, DSigDB

Evidence: ChEMBL activity

Targets (2):
- BAZ2B (bromodomain adjacent to zinc finger domain 2B): Potency 44668.4 nM
- EHMT2 (euchromatic histone lysine methyltransferase 2): Potency 35481.3 nM
